GO term: dolichyl pyrophosphate Glc1Man9GlcNAc2 alpha-1,3-glucosyltransferase activity
Species: Caenorhabditis elegans
Database: Gene Ontology annotations
Description: Catalysis of the addition of the second glucose residue to the lipid-linked oligosaccharide precursor for N-linked glycosylation; the transfer of glucose from dolichyl phosphate glucose (Dol-P-Glc) on to the lipid-linked oligosaccharide Glc(1)Man(9)GlcNAc(2)-PP-Dol.
Identifier: GO:0042283
Synonyms: dolichyl-P-Glc:Glc1Man9GlcNAc2-PP-dolichyl glucosyltransferase activity
Parent terms: is a dolichyl-phosphate-glucose-glycolipid alpha-glucosyltransferase activity
Aspect: molecular function
Evidence codes: IBA biological aspect of ancestor; IEA electronic annotation; ISS sequence or structural similarity

Genes annotated directly (1):
- algn-8 (Dolichyl pyrophosphate Glc1Man9GlcNAc2 alpha-1,3-glucosyltransferase): enables, IEA; ISS; IBA
